Organism: Homo sapiens
Source: Harmonizome dataset GO Biological Process Annotations 2025
Set type: biological process
Association: gene-biological process associations from curated gene annotations
Measurement: association by literature curation

Genes (10):
- CNKSR3 (CNKSR family member 3)
- DMTN (dematin actin binding protein)
- GADD45A (growth arrest and DNA damage inducible alpha)
- INPP5K (inositol polyphosphate-5-phosphatase K)
- NLRP2B (NLR family pyrin domain containing 2B)
- NT5DC2 (5'-nucleotidase domain containing 2)
- PAQR3 (progestin and adipoQ receptor family member 3)
- PTEN (phosphatase and tensin homolog)
- RACK1 (receptor for activated C kinase 1)
- RASSF2 (Ras association domain family member 2)

Set: negative regulation of peptidyl-serine phosphorylation
Any process that stops, prevents, or reduces the frequency, rate or extent of the phosphorylation of peptidyl-serine. (Gene Ontology, GO_0033137)
Link: http://amigo.geneontology.org/amigo/term/GO:0033137
